PMC10115638-41591 2023 2255 MOESM4 ESM.xlsx-LGG MYB L1 deletions-Extended Data Table 2 Significant Regions Of DNA Copy-Number Alterations By DNA Methylation Class MYB
Homo sapiens, Enrichr library Rummagene transcription factors

Study: PMC10115638
Set type: gene sets mined from supplementary tables of open-access papers
Resource: https://rummagene.com/

Genes (40):
ABRACL, ADAT2, ADGRG6, AHI1, AIG1, ARFGEF3, BCLAF1, CCDC28A, CITED2, ECT2L, FUCA2, HEBP2, HECA, HIVEP2, IFNGR1, IL20RA, IL22RA2, LTV1, MAP3K5, MAP7, MTFR2, MYB, NHSL1, NMBR, OLIG3,
PDE7B, PERP, PEX3, PEX7, PHACTR2, PLAGL1, REPS1, SF3B5, SLC35D3, STX11, TNFAIP3, TXLNB, UTRN, VTA1, ZC2HC1B
